# CBFB (core-binding factor subunit beta) (part 3 of 4)

Organism: Homo sapiens
Source: TFLink, small- and large-scale evidence

Targets, continued:
SIAE, ZFP69, BTG2, INAFM2, RAB20, MED16, PBK, FCRL4, SLC19A2, MYO1E, GPC5, MAP3K3, LOC101059915, MCL1, PRMT6, FCF1, SPAG1, WDR48, ANKMY2, PMPCB, MYORG, RESF1, RPAIN, MANEAL, F2RL3,
ESAM, RNF150, CNR2, MT1F, TMEM185A, CD3G, LRRC8A, NIBAN1, QRICH2, CFAP54, HNF4A, TMEM185B, CHD1L, ANGPTL6, PIGT, HDAC9, HMGN4, RAVER2, BAG6, STRADB, CEP83, TIGD2, HIVEP1, DDHD1, JARID2,
JSRP1, NR6A1, GDF7, MRPS21, PLEKHD1, FBXO33, API5, OTULINL, L1CAM, NAA15, SH3RF3, GNB4, DNAI4, SETD1B, ARHGAP8, OAF, SOS1, MAGI1, KLHDC10, SEPTIN1, TUBE1, SARS2, ACY1, PDGFA, TIMM8B,
SIPA1, RAB2A, KCTD6, COX17, COA4, MSH5, GSK3B, PARD3B, SESN3, CT62, C3orf85, UCK1, RNF180, SLC25A1, TTC16, LGR6, OSER1, FN3K, TNFRSF17, ZNF821, BZW1, NIN, VSX1, GLRA3, CDKN2D,
PRSS42P, FEM1C, ZNF610, STOX1, BORCS8, CDC42EP2, SLC2A1, ZNF132, TBC1D22B, STAT2, TRIM61, LRP10, TMEM145, KIF20A, TMEM222, CPPED1, RPS25, ZNF497, PTMA, IL2RB, TNF, DIPK1B, POM121C, GPR6, AK5,
WT1, PEAR1, SEC62, RNF4, EPB41L2, TSC1, TSLIG3B, XPC, NACC2, C3orf86P, SPRTN, MSI1, IMMP1L, PIGA, GIMAP2, ABHD16A, DOCK5, WDR87, RIPOR3, DNAAF19, NFKBIA, ZNF786, TBC1D13, MAB21L1, ANKRD13C,
RCAN1, KCNJ14, TRIM13, CFAP45, RASSF1, TRAJ59, KRABD2, TOMM6, ARK2N, SPTAN1, PRDX1, TRAM1, POFUT2, ZNF432, CRAMP1, ZCCHC17, UBE2R2, DAGLA, PARD6A, ABHD17A, TOR1AIP2, RAB39A, SRP14, TSTD3P, NUP54,
GCH1, UBXN1, TMEM41B, HEG1, CCDC174, TGFA, KCTD14, PLEKHO2, BLTP3A, ITGA5, CNST, KLC4, COQ10B, LDHC, PRCC, WNT10A, MPHOSPH10, GTF2A1L, NTN5, BARHL1, PTPN13, FAT4, GRAP2, TPRG1L, RWDD4,
MBTPS2, RPS15A, GADD45B, TET2, ELOA, EPG5, URGCP-MRPS24, TXNIP, LBX2, OST4, SET, NUP88, DNAJC10, HSPE1-MOB4, SPOPL, ABHD3, RASD2, GINS4, EPHB2, WFS1, ZNF570, ZNF587, C8orf76, HLA-DRA, STXBP5,
SLC29A2, CLP1, EPB41L4B, LRWD1, MBTPS1, NMUR1, PROCA1, ORC1, COPS3, CLDN15, BCAT1, MED19, PROK2, TOPAZ1, FNBP1, TMEM53, UBE2Q1, FBXL7, EIF2B5, WDFY3, SLC9A9, KLHL35, SFT2D3, EIF5, NEDD4,
MAPK14, MYO3A, CCDC71, RAB11B, PRKCSH, FUT4, VARS1, TXNDC9, SNRPD3, CDK5, COMMD10, IGBP1, PDGFB, ITGB3BP, MSMP, SUZ12, BEGAIN, COQ10A, ANKS3, NOTCH4, GNG10, WDR11, TRIM8, C8orf82, STAU1,
TOP3B, MICOS13, KLHL36, ANKRD40, TSPAN10, FGD4, HMGN3, HOXD4, RNF168, EXOC2, ZNF843, CERT1, ABHD13, TMEM237, RAB8A, H2BC14, PPCS, RNF181, ZBTB40, CEP19, MVB12A, SH2D4A, P2RY12, SLC35F3, NAA38,
PRRG2, MRPL39, PTH2, RNF208, IRF4, YWHAQ, ADCY9, SLC7A1, NOL11, CDK7, NPAT, FCHSD1, FOXRED2, TBL1X, KCTD10, SPMIP4, MTMR12, MTCH1, SCN1B, CD151, TSR2, HMGCL, PHTF1, SOCS3, RBP7,
HASPIN, PCNX3, ALG11, NUTM1, GPR148, ADRB1, ZNF774, KIAA0753, TRIM27, POLR1G, TRAF5, NIBAN2, RAB11A, NDUFS7, ERV3-1, PBX4, NUDT6, UBIAD1, VAMP7, GDAP2, THNSL1, CHD5, NUB1, NEK1, C1QTNF2,
INSYN1, LRAT, SCAI, GNAZ, CTBP1, MYO1F, NSD2, MBIP, GMFG, CALCOCO2, TMEM248, MED4, RASGEF1B, SYTL2, ELN, SS18L2, ZNF12, CAMK2B, ENTPD5, CR1L, POLR3A, DCAF4, SMIM5, PI4KA, NASP,
TBCC, SRSF5, TNRC6B, SSH2, KPNA6, LILRB1, MELK, TAS1R1, C2orf69, HOXB6, CCDC186, CEP63, NELL1, CILP2, GADD45GIP1, KIAA1671, NT5C3B, ZCRB1, NOP58, OXNAD1, MGAT5B, AFAP1L2, CBX7, INTS15, H2AX,
TGFBRAP1, COIL, ARRDC3, RIPPLY2, PKNOX1, ZNF397, DIO1, CCDC117, GYG1, PARPBP, ARL3, PTPRG, GLIPR1, SCG3, PKP3, ODR4, TSLIG1, FRZB, TUBA8, SELENOW, TYW2, OSBP, HNRNPH3, MED12, NPHP4,
TMED7, VPS72, RBPJ, PRR13, CIAO1, PHF20, NFU1, TOMM7, NME9, GHDC, CHST7, GRIP1, RANGAP1, RAB21, IGFBP7, TSPAN16, CCDC90B, TFB2M, TAOK1, TPGS2, IL23R, IFI30, LRIG3, ATPSCKMT, WASHC5,
ZRANB3, UIMC1, FBXL9P, RRS1, PELP1, PIK3CD, AIRE, RPUSD4, ZBED11, ADI1, PLAGL2, MED6, UBE2D1, KRCC1, CCN2, SKP2, PTGDR, AKAP17A, POM121L12, RASSF10, NAGK, ZZZ3, ZNF182, CPOX, DNAAF10,
ZC3H18, DMRTC2, CENPM, IRS1, OPA1, C17orf100, CHCHD6, B4GALT6, KLHL27, SLC25A42, HADH, PLK3, TLL2, MYG1, UCHL3, SLC6A4, CAMTA2, RPL17, AZIN1, DCAF15, CBX1, TOMM20, PIMREG, RAD23A, HCK,
ANTXRL, EIF2AK3, SLC35E2A, PROSER1, CRY1, LRATD2, PRPF6, CENATAC, SLC7A2, IL17RE, CRTC2, CDC42BPB, LRRC8E, SWSAP1, AMIGO2, ZNF773, EGR1, LSM5, MAP3K10, CPAMD8, MINDY3, SNX27, MSTO1, RGS7BP, OLA1,
IRF2BP1, TSPAN9, TMEM59L, MRPL52, QPCTL, NAAA, HABP4, PI4KB, ERLEC1, DCDC2C, FBXW8, DALRD3, LONP1, ANKLE2, DCAF6, SLC1A4, CARMIL1, TNRC6C, PITPNC1, SUPT3H, TNFRSF10B, ID1, FXYD7, IWS1, FAM171A2,
NTSR1, OBSCN-AS1, UXT, GLE1, ATG2A, TANGO2, PPIP5K2, PTPA, CLU, ZBTB45, TRA2B, C2orf72, LEF1, CYB561, VMA22, SHKBP1, GARS1, MRPL10, TMEM200A, TDRD9, ZNF700, NPM1, LRP2, CLDN25, SLC35B2,
ADORA2B, TMEM92, ZNF235, PARD3, TMEM138, RNF185, PICALM, STAT1, MON2, TRAK2, CDKN1A, DNM3, BSG, TRIOBP, CCDC169, SNRNP25, RUVBL1, MITF, CAMSAP1, HNRNPM, HAT1, PPP1CA, FHDC1, NEXN, HMGB2,
DUSP22, FUS, HMMR, VEGFB, R3HDML, SMAD7, PMM2, TMEM60, VPS4A, MRM2, JPT2, PNMA8C, DENND2D, NDUFA10, FAM151B, UBL5, TBC1D1, TDRD5, REEP2, MTA1, DUSP11, SKIDA1, PDS5B, CTBS, IL13RA1,
MRPL47, RPS11, CREB3L2, C8orf44, FAM241B, CHTOP, FNBP1L, GCHFR, DHTKD1, RHOB, PNISR, TTPA, ANKRD10, ELMO2, PACSIN3, METTL25B, CATSPERT, ZCCHC14, UBE2E1, ADK, DYM, NLGN3, NNAT, HAUS5, QRICH1,
CR2, MZB1, STK38, NKX2-6, EXOSC5, TBXA2R, SLC25A15, C20orf96, LEMD1, TMEM178B, PPID, IMMP2L, FAM120B, LAMC1, MAPK7, CLASRP, CRABP2, CHML, CHMP5, HPS1, BFSP1, TUSC1, GORASP1, CMC4, ATP5F1D,
CREG2, CFAP69, SPATA6L, HSPA5, P2RY2, XPNPEP1, TUT4, CATSPERD, SKI, ACAP1, IL5, SPEN, LRP6, HMX3, FBXW11, AGBL3, ETFDH, RGS14, PRDM4, TMEM271, TMEM79, C19orf81, MAL, RTL8B, DLX4,
DEPTOR, NFAT5, DCTN5, EGR2, IL18RAP, NR2F1, ARHGEF39, CCDC38, ARL1, NDUFA13, POLRMT, LDLRAP1, PTPN23, STAU2, GSTM5, LRRC63, C21orf91, KCNAB3, QRSL1, PANK3, FAM220A, SFTPD, SNRPD1, SEL1L3, ERO1A,
HEYL, RNF111, CKLF, SETBP1, HDAC4, CBL, EBAG9, EBNA1BP2, DDX4, VTA1, LDAH, TAOK2, CSNK2B, TPBGL, HSPB6, CHCHD3, NEURL2, MC5R, HHIPL1, SMAD4, ATRN, ADHFE1, SLC66A1, ERP29, SVBP,
AP2B1, SMARCC1, TCAP, SACK1D, HELZ, FGF10, ING5, RNF43, EID2, GBGT1, DENR, BORCS7-ASMT, VWC2, C6orf120, TRMO, PAK3, RPL18, ADAMTS15, WASHC2A, PIM2, AMHR2, EIF4G1, ST8SIA2, AKAP1, BOLA1,
PMS1, ZNF649, RHOC, ZNF33B, PGK1, CNOT12, EMC4, CCP110, KLC2, ANKRD12, IRF7, FFAR1, EPN1, ZNF496, GNPTAB, TSPAN5, COX11, ZBTB41, THRB, GLO1, GDNF, SPNS2, SRPK1, MTDH, DSCAM,
RPS6, HTATIP2, CTNNBIP1, ZNF605, CELF5, LCMT2, CCDC82, NF2, TIMM22, TAGLN, CNTNAP5, SULT6B1, SLC22A16, INCA1, MGARP, ART4, UGT8, SYT10, IFI27L1, VEGFC, RPL39, NUTF2, TTC21A, GALNT7, SLC49A4,
RPGR, SLC35D1, ISX, EI24, GNA13, FAM221B, WDR45B, CGRRF1, ARF5, MKLN1, PAFAH1B2, PUM3, RPRD1A, ATP6AP1, SLC16A3, TMEM134, AGFG1, BTBD8, PDPN, ALDH1B1, IFNGR1, ECI1, SIGLECL1, PAICS, KAT6A,
TM2D2, B9D1, POC1B-GALNT4, GPR21, RPL36A, PABPC4, CERK, DOK7, GABARAPL2, ZMYM4, IRX5, IVD, DEPP1, TMEM254, KCNA4, CAMK2N1, MSX2, ODAPH, HIC1, TMPRSS12, BRIP1, ST3GAL6, RPS6KC1, CCDC157, CYTH3,
IL9R, SERTM1, TXNDC12, ZNF41, LCOR, TGM5, RAB31, TGIF2, CFP, GNAQ, CKAP2, NPM2, SNRNP200, ITFG2, OMA1, DPCD, AURKB, KATNB1, RSBN1L, PRSS38, UGCG, MCM6, C12orf76, KIFBP, SART1,
RPL18A, NDUFAF2, UNC13D, BORCS7, ILRUN, ZNF35, IGF2BP2, TPRA1, FEZF1, CCDC81, TMOD4, VAX1, RUFY2, MT1A, LTC4S, LIX1L, OAS3, BIRC5, VASH2, CLDN1, PHETA2, OSGEPL1, PFDN6, TTLL12, ZNF862,
RWDD1, PSME4, KCNK1, TTC5, CYP2J2, RPS12, ALG3, TMUB1, WIPI1, PNRC2, ARL2BP, TRIM69, ZDHHC16, ZNF549, BBS7, BECN1, PIDD1, REPIN1, PLXDC2, INTS5, ZBTB44, ECHDC2, DZIP3, ELOC, PAPSS1,
ARMCX4, CCDC107, RELA, GFER, BCAT2, RTEL1, CNNM3, OSBPL8, MAT2B, ZBTB48, GLS, GAS2, LMF2, PPP2R1B, SLC22A15, NUCKS1, ERF, GGT7, CERS5, EFNA1, ODC1, GDPD4, ZCWPW2, AMDHD1, MOCS2,
RCE1, ZC2HC1C, SLC46A2, LDLRAD4, C4orf36, CCER2, KANSL3, ZPR1, TTC3, N4BP1, NOP2, C1QL4, GATAD2B, LARS2, TMEM247, CDC50A, SYTL3, ATP5MK, ZNF625-ZNF20, PDPK1, ENDOV, TRAPPC11, NHLRC2, SF1, EIF4A2,
DUSP5, CREM, EMC7, LST1, MED10, ITGA6, RAC3, THOC1, UGGT1, CCT7, C1RL, TTPAL, MAML3, NPHS2, ZNF487, YJU2B, NXF1, RPL38, IFT172, TNFRSF6B, LIMD1, MMACHC, NABP1, SUSD1, PLVAP,
ARID3A, C6orf132, GRAMD2A, NCAPG, ATP2B1, REXO2, ZNF48, CTDP1, IGLV6-57, ZFAND4, RAB33B, SLC25A13, FLOT1, ZNF322, TLNRD1, NAPRT, SNX18, VSIG8, ANKHD1, BICD2, USF2, CCZ1B, ZSCAN20, TRAJ34, SGO1,
CIAPIN1, TLCD5, ACYP1, NUF2, UBE4B, CCDC77, ARIH2, HAPLN1, ABCB10, EFNB2, IFT80, DNAL4, KDM4D, SPATA24, PCNX2, KSR2, FYRD1, NEBL, CHP1, NUP153, DNPH1, PDE10A, CENPE, TCERG1L, RFPL3,
OGFRL1, SDCBP, PDSS1, B3GAT1, SPATA2L, FREY1, DNMBP, STOX2, MDH1, HSD17B12, CALCB, PPIC, NSUN6, WDR55, TMX1, LRRC14, IL27RA, DECR1, OOEP, DDOST, IVNS1ABP, GPR135, PCLO, SIK2, PRDM1,
POU2F2, TOE1, RITA1, G0S2, DDX55, IQGAP3, IGLJ3, NAP1L1, PDZD7, EHMT1, TRAPPC6B, PCDHAC1, ZNF888, NUMB, RAB5A, SCGN, LFNG, KDM5C, CYB5R5, DAO, STX4, ZFP41, DELE1, TLCD4-RWDD3, CISD3,
UBR2, DIAPH3, EML6, PPIG, ETV5, RASSF4, TRIM25, TMEM181, IMPACT, PSMG1, RYR3, ARHGEF1, VIPR2, EML2, HSPB9, ZNF93, RNF152, HSP90AB1, AQP11, LTB4R, HAND1, ETNPPL, SH3BP1, SAXO1, SMIM10L1,
QTGAL, PIK3R1, PRMT1, ZNF510, JADE3, ETV6, SRRT, FJX1, TNFRSF21, WDR75, SDC4, SLC18A3, MPDZ, SPATA16, RIF1, GPR101, RSPH9, TIFA, ACBD5, STIM1, PHOSPHO1, LSM4, SP110, STX16-NPEPL1, MFSD11,
SLC25A48, ZSCAN32, RPL21, GABPB1, FASTKD5, EMC3, AGL, PDIA3, P2RY10, ACTR8, SMARCC2, H2BC21, SOX21, IFNGR2, MX2, COL4A3, MTX1, RNF11, UBQLN2, ERCC1, TUSC2, USP3, COQ8B, IL10RA, SRFBP1,
GLT8D2, R3HCC1L, BAALC, DHX29, ATR, ELK4, CYP26C1, TNRC18, ADIPOR2, LRFN1, PIN4, CRYBG3, PPP5D1P, KIAA0930, MAP7, ATXN10, UBA2, GPC4, MFAP3, MLC1, ZNF567, SIN3B, FRYL, DENND4B, ITGAE,
RAI14, SAMD11, FOXO6, INTS11, SPSB4, DOLPP1, ANXA7, TMEM243, SFXN4, IL12B, SLC25A32, WIPF2, HINT3, PCSK7, MYO6, WBP11, ZNF326, CDPF1, RPL36A-HNRNPH2, TSR1, NAXE, CEP128, HYLS1, PDXK, TRAJ54,
NOS3, NUPR2, LEP, PIK3R4, RAD9B, USP20, OAZ2, PAX6, IPO7, SH3GLB2, AKAP3, DNAJC25, CEBPD, HECTD3, ST3GAL2, FAM161B, ELK1, SYT7, ALG10, CYYR1, G6PC3, GFY, PTPMT1, GRSF1, UBL7,
SPAG9, CLDN19, TM7SF3, TRGV1, PA2G4, URB2, NBAS, NUMBL, ZBTB26, CDKN3, CDC37, RANBP10, IGFLR1, PGAM5, STOM, FNDC4, TTC34, OGFOD3, WAS, SP1, NARS2, C17orf75, CXCL14, SCYGR10, TRIP10,
SUDS3, CRIPAK, MXD4, PTPDC1, ILDR1, S1PR1, IQGAP1, POT1, IGLL1, CSNK1G1, TOP6BL, WDR37, ZBTB8A, NECTIN4, EPM2AIP1, SLC25A25, NAPEPLD, MRE11, SNTB2, ADRM1, VPS45, UQCC6, TSSC4, TMEM106B, ZNF75A,
CFAP100, SEPTIN11, UBE2H, PHC3, HSD17B1, CBR1, UBE2I, SMIM12, ZNF266, HNRNPDL, ARMH4, STRBP, USO1, COPS6, ADAP1, RFX8, C17orf107, DNAI3, C1orf50, PRR23A, ACSS1, MAMDC4, RAD51C, MCRIP1, ABHD18,
SETD4, SNCB, FAM193B, DAXX, CENPK, TMEM164, PTEN, DOP1A, MYD88, ZNF354B, TEX26, SFXN2, SMNDC1, ZNF558, FYTTD1, MT-ND4, SH2B2, ATG4A, PPME1, SDHD, AUNIP, BAIAP2L2, KICS2, NKX2-2, CCNB2,
CRISP2, MIXL1, TRIM4, ZSCAN5A, TPCN1, CD74, HACD1, HINT2, CNBP, ANKRD24, TTLL13, SDK2, WFDC2, LRRC75A, FAAP24, KDM3B, BATF, F11R, PMCH, ARSA, FAM217B, FGD6, COX15, NUDT4, CORO1A,
DERL2, GPR180, PPP2R2A, CCND2, RPL9, TRAJ61, TUBG1, TMA16, MGP, XKR4, DENND2B, MRPS18B, DPYSL4, HSPA9, CDH6, SPIRE1, MCOLN2, ENOX2, MIER2, IARS2, GRAMD1A, MCU, HMSD, TIRAP, ZNHIT2,
STXBP5L, LRP3, HENMT1, C1orf210, SMG8, MAGEF1, DBNDD2, TOM1L2, PDCL2, E2F2, TASOR2, TOP2B, METTL18, LZIC, TUBA4B, RASA1, ADRA2A, OSMR, RANBP3, TOB2, CKS1B, ZNF780B, WNT1, SMG9, MTFR1,
GMEB2, ZNF74, PET100, STAG3, TXNDC5, TRAJ10, PPP2CA, ANKRD18B, ADSL, TDRP, MAFG, ZNF775, PARP14, USF1, RILPL1, POU4F2, BPI, ADORA2A, AK9, NFX1, PRKG2, ZNF207, LRCH3, BTRC, GMNN,
CEBPG, CCDC42, CHIC2, SLC46A3, TMCC2, CSNK1A1, TMEM38A, MRGBP, MFGE8, SLC23A2, CLASP1, PKNOX2, USH1G, ICE2, GXYLT2, PURB, ISG15, SLC5A1, F5, MZT2B, RPL29, ZNF687, TMEM187, RPL31, RNF212,
COTL1, MYEF2, MINAR1, IL10RB, RPGRIP1L, MAK16, GPKOW, AK1, SREBF2, STRADA, CSTB, TBC1D31, ZNF790, PSMC3, CDK5R1, SLC35F5, GLYCTK, ASPNAT, RIC1, MROH1, POLR1E, PPIF, ZNF518B, CAVIN3, VAV3,
NFKB1, ADAT2, RUNDC1, CDK5RAP2, KCNA6, C15orf40, CEP70, CHAC1, PHF21A, SLC7A6, FOXO1, BCL2L1, PRKD3, BICDL1, PTK6, PSMB9, MEGF8, ATP2C1, CIRBP, WDR59, ZNF503, JUN, LRRC37A3, NOVA2, LDLRAD3,
SCNN1G, UBE2G2, CDC27, RPL37, ZNF827, BACH1, ACER3, ANP32A, CCL25, STC1, PDE6D, CETN1, KCNH2, CHAD, PTPRN2, LGALS3BP, PTPRO, MINDY4, CCNH, INSL3, ZNF841, DPH3, CENPF, NME7, RPL17-C18orf32,
ANKRD13C-DT, TLCD3A, ARFGEF1, DBT, ZNF764, SH3BP2, CIBAR2, UNC5B, TMEM278, SIPA1L1, VPS33B, KIF21A, CCDC88A, USP13, ZNF707, MRPL14, IRF5, ERAL1, RNASE11, ENTPD4, MS4A13, EGR3, PPP1R12B, AMER1, ARF3,
NSRP1, ZBED8L, ZNF706, MBTD1, STIL, SH3BP5L, ZNF696, PAXIP1, TOP1MT, WDR38, SEPHS1, PARP1, DNAJC1, BCL2L12, HPN, ITGA2B, HMCES, USP10, ALAS1, ULBP3, PLEC, LIAT1, USP30, THEM6, ATP5F1A,
TTC9C, ZNF426, DYNLT4, VWA8, SATB1, ZNF740, SNAI1, RRP36, CST6, PDGFC, DET1, PDCL, RFT1, PKM, CCNK, DYNLT5, PPCDC, ZNF454, RUBCN, FOXJ1, FANCA, UTS2R, ORC2, PPRC1, MTERF4,
ALG8, CROT, TYSND1, TAF6, GFM2, CRYBG1, CHMP2A, TRPC3, ATP12A, SCNM1, DCPS, PLD5, LRRC8D, FAM133B, CLDN11, BEST1, TEX9, PIK3C2A, RAD50, IGF2BP1, LYRM7, UNC5C, IL16, GPR137B, SV2A,
FMNL1, ALKBH1, ZWINT, LGI2, BCL9L, CCDC97, VPS13A, MGAT1, GFI1B, FOXI2, RPL27, CYB5R4, LRFN5, SYT17, RNF169, HSD17B8, PDCD7, MAOB, RPL28, MCRS1, MRPS10, HOXC5, ACVR1B, EIF2AK2, GABARAP,
LRP5L, CAPN7, TMEM18, PNPLA7, FAN1, ITGBL1, SYNJ2BP-COX16, ENO3, ANAPC16, PPP6R2, TBCEL, ENGASE, TNS1, CSRNP2, GDAP1, SSBP2, CASS4, NUP58, DTD2, CCN4, TRIM28, TIPRL, DNAJC14, AP4M1, BEND6,
DAAM2, MSRB2, TERF2, CMTM1, BAHCC1, SPEM3, CREBBP, TMEM120B, APLF, ZNF316, GRTP1, PPM1M, RYK, ANKRD33, CDIN1, CDK17, CBX2, PTRH1, CAPRIN2, STK11IP, CASKIN2, ELOF1, SCGB3A1, MRFAP1L1, PTOV1,
POLR2C, INTS13, ANKRD13B, CPAP, DYNLL1, ANKRD30A, KCNG1, ABL1, ANKRD28, ZNF791, GON7, LSR, SDS, SLK, BLM, AKAP10, APOBEC3B, THADA, RABL2B, JAG2, GNB3, SF3A2, TIPIN, TMEM106C, TIGD6,
PIGC, TTLL8, PTTG1IP, TMED4, TAF1B, BST2, WAPL, TAMM41, TACR2, PSAP, ARSG, GREM2, TPP2, MAU2, GK2, ARPC5, PSMF1, RNF144A, TMA7, POLR2D, CNIH2, MED7, CEP85L, PDE8A, MED8,
PRR3, SHC1, C1orf159, NOL10, SLC39A13, RAC1, DUSP4, ZNF250, RGCC, CCL15-CCL14, SLC25A39, RNF10, MRPS31, APBA3, ACP2, FAM174A, ACAN, EVI2A, GRIP2, MRPS18C, ZNF175, CCDC138, DEFA4, ANKS1B, EDC4,
SMARCA4, EIF4H, FSAF1, DYRK4, MIOS, VAMP5, TMEM256, CNOT4, ASF1A, WDR27, CYP24A1, CAMTA1, SEC24B, NAA35, LGALS8, ANKRD42, CUL5, DICER1, TASOR, QRFPR, INSR, DCTN1, PREPL, CEP57L1, SMIM15,
ZNF467, SPPL3, SLAMF6, DYSF, SYBU, TNPO1, ACOT9, MAP2K3, TLCD3B, CFAP206, FGGY, DLX6, ANK3, CYP2E1, TRIB3, SNRNP35, ZBTB24, GRHL1, MESD, LRFN4, CMSS1, RFXAP, BPTF, RHBDF1, MAL2,
SDHA, RRM1, ATG7, MRPS17, MAP6D1, LAMC3, DCAF11, LYRM2, KCNF1, SLC9B1, AQP5, ATG101, NTAN1, COX19, UBR7, GEN1, PTPN22, KCNA3, CSRP2, ARHGAP1, STAP1, GMPS, ARHGEF3, PNRC1, CYP2U1,
ADGRV1, DVL3, CDH23, D2HGDH, GRK5, WDR18, PCLAF, RBM5, BCL2, DNMT3B, STOML2, MVK, ZNF221, TOMM70, USP38, CCDC87, EPHB3, ODAD3, AREG, PLA2R1, SWAP70, VAMP1, MAP2K2, AUP1, DCAF17,
ARSK, TMEM71, CLIC4, MRTFB, PTPN12, UFM1, LRRC9, LATS1, TAP2, GRPEL2, TMEM203, ZNF354A, FIBIN, TXNRD1, PACSIN2, MRPL16, OTOA, MET, PDE9A, NTAQ1, RELN, FBXL13, THAP3, GJC3, TFAM,
H2BC4, SLFN12, KL, CD101, CCL3L1, CNOT9, DHDDS, RSPH14, ACTL6A, EIF4EBP1, LYSMD1, FAM76A, NPHP3, CEP295, USP34, ASMTL, AKIRIN2, ELP2, KIFC2, STRIP2, BMAL2, IFT56, HSPA1B, RAD51, C2CD4B,
DHRS4, SEC61B, PMS2, ULBP2, POLR2I, FANCB, SEC22A, SPAG7, ANKIB1, BRINP3, TMED10, SHLD3, ENPP3, GALNT18, KLHL6, LRRC42, SFTA2, MYO1D, IDE, ZNF845, JUND, CXCR3, EFTUD2, CASP10, AEN,
PPM1B, SETD5, NDUFAB1, ASXL3, PLEKHH3, BPHL, CNTROB, KHDC1, BCKDHB, BCORL1, REEP4, ZNF592, HORMAD1, SLC6A7, BIN2, TXNRD3, TBC1D14, ZNF507, C13orf46, FAM13A, BRD4, TPT1, ANK1, TBL1XR1, HOXC9,
PAFAH1B1, OTOP3, SLC47A1, FRMD3, SCO1, RPL7A, OR56A3, SLC2A8, ZWILCH, LMO1, GNA11, ZNHIT1, NR2C2, SDHC, SLC38A6, UTS2B, CBFA2T2, SERHL2, CPNE7, KNL1, NUDT14, APOBR, CTXN2, ATP2A2, HNRNPU,
HSPA4, SHROOM1, CCR5, N4BP2L1, CCDC85A, NRP1, ATAD5, CMTM6, ZNF17, ADIPOR1, DHFR2, ZNF268, SNX19, KDM4C, ABHD17B, CPSF7, TBC1D9, FAM53B, ATP8B3, PRKRA, PDGFD, DUSP15, SPNS3, C16orf86, RPS15,
GNL3, PHF19, INTS9, THBS4, EFCAB6, SKA3, TMEM240, ITPKA, BRPF1, KDM8, RNF20, MST1R, NBPF3, HSF5, SLC24A3, ADAM8, GP9, ERH, UXS1, CYB5B, TP53I13, OS9, EXOSC10, SLC25A4, C19orf48P,
NDUFS6, POLR2H, TMEM52, MSGN1, ACP1, CHRND, PYURF, MAPK10, MORF4L1, ARID5A, GAPVD1, RTCA, PTPRD, OLIG1, SLC16A7, EWSR1, HPS4, TACO1, THOP1, RPAP1, CDK4, AGTRAP, ANKUB1, CEBPB, KIAA1143,
RPS6KA4, PPP2R3B, ZNF681, GM2A, CEP135, VRTN, RBBP8NL, FAM78B, HMGCLL1, PRPF3, RPS6KA5, CTXND1, NHLRC4, SAXO6, MIGA1, C7orf25, PRDX6, EIF3A, SYS1-DBNDD2, TTL, CBX4, KCNK12, MTTP, TXN, PSMD3,
TAGLN2, MRC2, KHDRBS1, SOX12, SLC25A5, ECHDC1, WDTC1, INPP5K, FOXL3, SNX2, TIMM17B, KMT5A, SCAF1, ZC3HC1, NR1H2, LRRC8B, ZBTB8B, PPM1E, ZNF184, APEX1, MOGS, GLIPR1L1, ZSWIM3, OSBPL1A, TOR3A,
EIF2B3, GPR183, ARPC3, GLCCI1, CTSW, SNX5, HOXC12, TRPV3, COQ7, EHD1, TMEM253, TP53INP1, SMC1A, ZFP62, ING2, CLNS1A, USP39, TRAFD1, DMAC2L, SFXN5, H4C1, USB1, REC8, SLC25A30, ZNF281,
UTP23, FBXO21, NANOS1, DARS1, ITGAL, TFPT, ZNF385B, DEDD2, CAPZA1, SLC17A9, NAP1L4, ZNF143, ISCA2, CDKN2A, CDV3, GPRIN1, PLAGL1, MRPL34, DNAAF8, PTPN6, SMIM32, HNRNPUL2, BHLHE41, TRIM41, PON1,
SORT1, VIM, KYAT1, NFYB, NDUFA7, ADAM33, MFAP2, C4orf46, NEMP2, MGME1, ADGRF3, SIDT1, ATP5PF, SSB, ADPRHL1, MTBP, GAD2, KANTR, SYDE2, TSC22D4, YTHDF3, MFN1, DUSP16, ZNF197, POLA1,
NPLOC4, M6PR, NDUFA2, GTPBP10, CLPTM1L, GMDS, GUK1, MROH8, SIX6, TRIM46, ZNF317, SPATA32, ZNF789, FIG4, ZFAND5, SETD9, LRRC73, EEIG2, COG8, RPS18, MINDY1, CEBPZ, DCTN4, CPD, RELL1,
CDX1, MRPL15, DRG1, ZNF500, NDUFB11, RFESD, KIAA1755, MEF2B, LRIG2, NUP62, KIAA1328, OTX1, TWIST2, TMEM205, MT1G, SYN2, YY1, ALPL, MDN1, HEXIM2, CDC40, REPS1, LAMB1, B3GALNT2, ITGB1BP1,
CCDC175, HELZ2, MRPS24, PLEKHG6, POLR1B, IFFO1, HS2ST1, RBM47, ZFP28, NPHS1, PIWIL2, KLHL34, IPO8, AP1G1, IFT27, DNAH14, COPG2, MINK1, TBC1D20, MAP3K7CL, DOK2, EZH2, LRRC8C, UQCR10, ADGRB1,
DAD1, AKR7A2, ST6GALNAC4, CITED1, C1QTNF9B, UBE2D4, GPBP1L1, ZMYM2, GLI1, GPR75, ZNF23, RNF121, LZTFL1, SSR1, KDM2B, TOMM34, FKBP4, SYNDIG1, POLR1F, SLC10A7, NCOA4, RNF115, MPZL3, RNF113B, NOAZFP,
PIAS1, ZNF428, NUDCD2, PLP2, BMPR1A, MYOM3, RPS6KA1, MYO9A, HOMER1, LRRC7, PPAT, SETD2, IQGAP2, PABIR2, MEGF9, RPL22L1, SAMD4A, CHMP1B, STK31, PTCD3, SAYSD1, LRRC74B, HNRNPF, OGDH, HDHD3,
G6PD, TRPM7, FBXO16, P2RY8, TTI2, PRICKLE3, NUP43, NAA50, UCP2, GLI2, UROS, SLC5A6, TTC32, ARID1A, MAP7D2, RBM11, CD2BP2, MPPE1, ZBTB34, DLX2, LRRC37B, HDGF, AATF, JMY, PPP1R35,
MRPL30, IRAK1BP1, EIF1AD, KRIT1, PPP1R3F, FAM234B, TIMM21, SYNGR1, APOLD1, NIPAL3, SAR1A, C19orf73, SYN3, UBB, HEMK1, PSD, PCM1, ELAPOR1, NDUFB6, QDPR, DNAH7, PLPP5, EXOC5, ZNF580, EBF1,
TBC1D16, ETNK1, USP6NL, DDX39B, TTC6, AGMAT, RPAP2, CD52, DEGS1, TCOF1, CEBPE, CRLF2, HIP1, MASP2, ZNF572, INSIG1, CABYR, S1PR2, CNP, LMX1A, MED17, TLR9, ZNF721, FOXI1, KBTBD12,
SLU7, FDX2, RBPJL, SCPEP1, SRSF1, TTC31, ZDHHC2, CYTH4, KCNA5, CCNC, SLC30A2, IFIH1, FRAT1, NADSYN1, VPS51, DOCK9, ZNF91, ZDHHC14, RRAGD, ITK, TPPP3, WDFY1, PSIP1, RACK1, GTF3C3,
CLSTN1, MFSD2A, MSANTD2, PCDHGA6, GRIN3B, KLHL9, FARSB, ZNF185, PPDPF, TAF9B, TTC24, ATP5F1C, SPTB, UBE2W, FAAH, SLC6A17, TMEM161A, NDUFS1, MTCL1, NPM3, MAP4K3, UAP1, FZD9, RWDD3, ZNF436,
POU6F1, AASDH, MLH3, SLC16A6, RBSN, SPACA9, LUC7L3, ZNF133, CCDC85C, PPIL6, TPP1, COL9A2, NFE2L3, HDDC3, ZMYM1, CD109, TFRC, CBR4, SORBS1, H1-10, CHP2, MCUB, NEO1, DNAJC22, CDCA5,
ZFTA, GOSR2, NHERF1, FCHO1, TPRKB, NICN1, C19orf25, RMI2, SYNE4, AGK, ALDOA, PCBD2, ZNF850, CFL1, ZXDC, IGHD3-10, EXOSC4, CAND2, BCKDHA, TRAF4, INKA1, CCNT2, ARID3C, COL20A1, TM9SF4,
ABCC5, PYM1, AIDA, TRAF1, SON, LIPT1, POLR2M, DPY19L4, MKRN2OS, SPRED3, SPRED1, MTM1, TAF6L, MYCBP2, RNF139, ZNF829, MADCAM1, EXOC1, RNF146, SREBF1, SOX11, TBATA, PAQR4, ZNF879, CHN1,
GIGYF2, TRAJ20, PCDHGA11, YY1AP1, TCF7L1, COMMD2, MPHOSPH8, RBM34, ATG14, POMGNT2, GOLM2, POMP, H2AC14, CTNNBL1, MFSD8, HTR1B, LSM3, POLD3, RYBP, SENP3-EIF4A1, CLEC7A, CACYBP, PDAP1, DDI2, NLRP3,
RIOK1, CAPS2, TINF2, EIF4EBP3, VPS35L, CENPW, FAM110C, SEMA7A, FAM222B, NOL7, KIZ, H2BC17, MED23, CLPB, NUDT17, TK2, NOA1, CRELD2, EXOSC1, PLAU, NPPC, ZNF66, PIWIL4, SH3BGRL2, VPREB1,
CLCN3, NDUFA11, KCTD21, SRXN1, RASGRF2, PCDHB3, PCP4L1, GCLM, PCDH10, ALDH5A1, CLTB, ZNF433, CEND1, CSNK2A2, FTHL17, CDO1, NCAPD2, TSPAN4, NPPB, ZC3H7B, GMEB1, PFN1, GRM5, METTL8, RNF13,
TES, MKNK2, MTNAP1, LIME1, PXDNL, SUGP1, RNF151, DPM1, GPR156, CACNG2, SLC25A14, YOD1, NEK5, RPS6KL1, GTF2H4, FANCE, SLC4A1AP, CEP15, HDAC3, SLC2A13, FOXR1, PLCD3, TSPAN13, TYMP, LRRC56,
ANKRD2, ATP8A2, CALR3, TEKT1, DROSHA, XRCC3, WSB1, PLSCR2, TCAF1, POLR3K, DLL4, RMI1, STUB1, RPS4X, AGAP1, SLC25A51, TMEM229A, MRPS25, PPP6R3, C7orf57, NUP205, FNTB, TMEM80, TNFRSF1B, CRTC1,
RUVBL2, GLMN, KMO, USP15, USP22, ZBTB6, TBC1D9B, ATG4D, FKBP7, SSNA1, HIGD1A, IL5RA, AZI2, SOAT2, TENM4, SRSF7, RAD51AP2, TJP3, CCDC12, NEMP1, ZNF217, PIGN, USP5, RNF123, FKRP,
GFRA3, CD6, SLC12A5, TPGS1, DHX30, ZNF324B, PSMA8, CENPS, GOLGA4, MSANTD3, CCNB1, SLC35E1, STK4, TMEM273, DGCR2, MED15, RAD1, JADE1, H2AC25, ERG28, YIPF7, PAQR3, F8, GRB14, VTI1A,
BRPF3, JMJD7, F3, MMP23B, FGF16, SOCS2, KAT7, GOLGA7B, TSNAXIP1, DYNC2I1, ARMC3, TMEM120A, ANKRD11, ALDH8A1, RCC1, RETREG1, BTG1, AP4B1, SEC61A2, SELPLG, FAM8A1, RGPD8, IL27, KIF9, OTOP1,
ADAM11, KDR, GAS7, USP48, SNX15, EBF4, BRCC3, NUBP1, PTPN7, SRP9, GPR132, ADCK1, EEF1E1, EDF1, MICU1, HNRNPAB, STK33, AK6, SYT13, PDCD10, ABRAXAS2, EOGT, HHEX, RGS7, SPIRE2,
ITGB5, PEX1, PARP16, SIRT6, RUBCNL, SOX30, PIP4K2A, FGFR4, PER1, GOT1, RMP64, ESYT1, MTURN, GART, TMEM102, RGL2, FTO, NUAK2, ATF7IP, ZSWIM9, BFSP2, MRPL32, OCSTAMP, L3HYPDH, CEP20,
PSMD8, KHDRBS3, SIDT2, DERL3, FBN1, TOP3A, CACNA1F, UVRAG, RCSD1, KIAA0319L, GNL3L, ATP8B1, AJUBA, STK36, LMTK2, ADAMTS17, EDEM1, TPD52L2, RBM39, ASCC1, CNTRL, ZSWIM7, CENPL, TIMM17A, IL17RB,
RIN3, BRF2, RHOU, GRM8, PTRHD1, LMNB1, ZNF33A, KRTAP10-4, LPGAT1, ECI2, TDRD7, HERC3, EXOC3, SHISA3, VPS13C, KLF6, NYAP1, UBE3C, NLRC3, APBB1IP, NUP93, CMTM2, HSPB1, WDR81, ANKRD29,
AIMP2, CMTM4, GOLT1B, ADGRG4, PLEKHA2, CDAN1, POLG, ACTR1A, COX7A2, GLI4, CYREN, SLC50A1, SEPSECS, EML5, CDC123, RBX1, RPL5, CLIC6, SP4, ADGRB3, PTDSS1, HSD3B7, PPM1D, HOXA6, COMT,
RPL24, MYL9, PACSIN1, SCARF1, PIH1D1, RILPL2, ZNF366, INIP, CENPN, TPST1, DERA, MCEE, RORA, SOWAHD, MEIKIN, ZBED5, RAB24, NOP56, ZC3H15, NLRC5, CCDC71L, TMEM225B, PDE1B, EIF4A1, NUP50,
LYL1, C5orf34, ENSA, AMOT, RBMXL1, HNRNPA1, PPP1R13L, PYGB, ABAT, DNAJB2, CCDC69, IQCB1, FYCO1, DPH1, SPRING, TRIM11, CADM4, SND1, MARK2, FRMD4B, ATP5MF, SLC18A2, SPTBN4, UBAP2L, MS4A1
